# Palison

Organism: Homo sapiens
Source: DSigDB
Evidence: approved drug, PubChem bioassay activity

Targets (1):
- ADRB2 (adrenoceptor beta 2)
